microRNA set: MLLT10
Species: Homo sapiens
Database: miEAA, miRTarBase mature

microRNAs (61):
hsa-let-7a-5p hsa-let-7b-5p hsa-let-7c-5p hsa-let-7d-5p hsa-let-7e-5p hsa-let-7f-5p hsa-let-7g-5p hsa-let-7i-5p hsa-miR-106a-3p hsa-miR-1252-3p hsa-miR-125a-3p hsa-miR-1279 hsa-miR-132-3p hsa-miR-1323 hsa-miR-190a-3p hsa-miR-1915-3p hsa-miR-192-3p hsa-miR-19a-3p hsa-miR-19b-3p hsa-miR-200b-3p hsa-miR-200c-3p hsa-miR-202-3p hsa-miR-2054 hsa-miR-302c-5p hsa-miR-33a-3p
hsa-miR-3691-3p hsa-miR-429 hsa-miR-4328 hsa-miR-4438 hsa-miR-4458 hsa-miR-4480 hsa-miR-4500 hsa-miR-4511 hsa-miR-4699-3p hsa-miR-4724-5p hsa-miR-4726-3p hsa-miR-4753-3p hsa-miR-4768-5p hsa-miR-494-3p hsa-miR-495-3p hsa-miR-5011-5p hsa-miR-526b-5p hsa-miR-548b-3p hsa-miR-548o-3p hsa-miR-548v hsa-miR-552-5p hsa-miR-5582-3p hsa-miR-5588-3p hsa-miR-5680 hsa-miR-5688
hsa-miR-610 hsa-miR-6764-5p hsa-miR-6809-3p hsa-miR-6833-3p hsa-miR-6840-3p hsa-miR-7-1-3p hsa-miR-7-2-3p hsa-miR-7151-3p hsa-miR-802 hsa-miR-8084 hsa-miR-98-5p
